microRNA set: double-strand break repair involved in meiotic recombination (GO:1990918)
Species: Homo sapiens
Database: miEAA, GO Annotations indirect mature

microRNAs (37):
hsa-let-7b-5p, hsa-miR-182-5p, hsa-miR-192-5p, hsa-miR-193b-3p, hsa-miR-215-5p, hsa-miR-331-3p, hsa-miR-34b-3p, hsa-miR-34c-3p, hsa-miR-3614-5p, hsa-miR-3689d, hsa-miR-378a-5p, hsa-miR-3929, hsa-miR-4254, hsa-miR-4478, hsa-miR-455-3p, hsa-miR-4649-3p, hsa-miR-4722-5p, hsa-miR-4768-3p, hsa-miR-490-3p, hsa-miR-493-3p, hsa-miR-505-3p, hsa-miR-510-5p, hsa-miR-512-5p, hsa-miR-618, hsa-miR-619-3p,
hsa-miR-6499-3p, hsa-miR-6500-3p, hsa-miR-6516-5p, hsa-miR-6808-5p, hsa-miR-6851-5p, hsa-miR-6870-3p, hsa-miR-6893-5p, hsa-miR-7160-5p, hsa-miR-759, hsa-miR-769-5p, hsa-miR-7854-3p, hsa-miR-940
